KLF13 (KLF transcription factor 13)
Homo sapiens, ChEA3 tissue library, hematopoietic

Content: genes co-expressed with the factor in samples of this tissue

Co-expressed genes (300):
FBRS, CHPF2, ANAPC2, FURIN, PLEKHM2, WASH5P, HNRNPL, SUN2, PNPLA2, FMNL1, ELF4, LENG8, CIC, PER1, UBALD1, DCAF15, REXO1, FZR1, EHBP1L1, ATXN7L3, MAPK8IP3, PBX2, ARL8A, H1-10, RP11-958N24.1,
ARHGAP4, KHNYN, LTB4R2, PPP1R9B, WDR81, FOSL2, RNF166, PKD1P1, MCL1, TMEM259, RAB35, GRK2, INPPL1, CICP14, FOXO4, AC093162.5, CLCN7, RP11-1212A22.1, ARHGEF1, ARHGEF2, SPI1, BRD2, ABHD17A, CLASRP, SF1,
LRCH4, TSC22D4, GRK6, RALGDS, RAB5C, GNA15, SLC36A1, KDM5C, SRRM2, PREX1, CHMP4B, FLNA, ZBTB7B, CDKN1B, EFHD2, TGOLN2, SBNO2, HNRNPUL1, TPT1, ISY1-RAB43, MAFK, RIN3, MIDN, JUNB, CSRNP1,
KIFC2, DLST, RASAL3, NBEAL2, ARHGAP45, MYO15B, DDX39B, NDOR1, ZNF598, CSNK1G2, MAPKAPK2, KLF16, ACADVL, MEF2D, PPAN-P2RY11, ZYX, VIM, TET3, KCNAB2, HDAC10, ULK1, PPP1R15A, ACAP3, PARP10, GTPBP1,
MGAT4B, ZNF316, AHNAK, AKT1, SH3BP5L, MXD4, LIMD2, PPP1R12C, EIF4H, GMIP, RP11-488L18.4, AC000078.5, MYH9, NEURL4, SBF1, ATXN1L, MARK2, TEPSIN, PIM3, ACIN1, PPP6R1, MBD6, TXNIP, FAM53B, MAFG,
USP19, MKNK2, VSIR, DGKZ, RP3-431A14.4, NPEPL1, LMF2, MAF1, PLXNB2, RPS24, PPP3R1, RPL26, ADD1, ITPRID2, SH3BP1, USF2, SNRNP70, RASGRP2, MAP7D1, UBAP1, HDGF, RARA, HIPK1, WDTC1, ARHGAP33,
OGFR, TBC1D9B, ERF, UBQLN1, OR2C3, LAMP1, NOP9, NOP53, OSBPL5, SLC6A6, CCDC88B, ADGRE5, SLC75A1, RALY, LEMD2, DNM2, CCNL1, SERTAD2, RPL23AP42, ETS2, APH1A, ATF4, EEF2, AKAP8L, ARRB2,
SLC30A1, RELT, KMT2D, ZNF777, GAS7, LSM14B, HLA-B, ATXN2L, CTC-281F24.5, GRINA, PIEZO1, MAN2B1, DNAJB2, FKBP8, PHF1, PNPLA6, DENND3, FUT4, ZC3H3, MYO9B, ZC3H12A, MBOAT7, NCOR2, RELA, STK11,
NUMA1, RP5-966M1.6, ZNF865, CSNK1D, PTGER4, SENP3, P2RY4, U2AF2, CYTH1, TSC22D3, H1-0, ZNF768, TYK2, SSH3, MYO1G, CCDC71L, TLE5, TCIRG1, NUFIP2, SPATA2L, CYBA, PLCB2, CORO1A, GNAI2, CAPN15,
OS9, JUND, CCDC188, ARHGDIA, AKAP17A, DDX17, GRAMD4, SH3GLB2, THRA, LDB1, DOCK2, UBTF, PLEKHO2, MTCH1, CITED2, PLXND1, SART1, GABARAPL1, PCBP1, ARAP1, PKN1, STIMATE-MUSTN1, MAZ, DLG4, KLF6,
MARCKSL1P1, UBC, KDM2A, GSK3A, HECTD4, PRRC2A, AP5B1, TMEM164, YKT6, SPNS2, IGLVIVOR22-2, SLC38A10, GNB2, ESYT2, STRN4, RAB40C, PPP6R2, RP4-816N1.8, TNRC18, PCNX3, RAPGEF1, ACTR1B, CTSZ, LASP1, HLA-C,
TCF3P1, SCYL1, TLN1, IER2, RNPEPL1, ZNF787, PPP1R18, MTA2, PTK2B, TUBGCP6, SH3BP2, ITGB2, PHRF1, HLA-A, SF3A2, APLP2, CSGALNACT2, RBM38, IFFO2, CHD3, ZNF646, CDC42SE1, MTA1, PRR12, SUGP2
